# abnormal renal water transport

Organism: Mus musculus
Source: Mouse Genome Informatics, Mammalian Phenotype annotations of single-gene genotypes

any anomaly in the directed movement of water (H2O) by the kidney

Genes whose perturbation gives this phenotype (3):
- Aqp1 (aquaporin 1): Aqp1<tm1Ask>/Aqp1<tm1Ask> PMID:15998844
- Aqp3 (aquaporin 3): Aqp3<tm1Ask>/Aqp3<tm1Ask> PMID:10737773
- Aqp4 (aquaporin 4): Aqp4<tm1Ask>/Aqp4<tm1Ask> PMID:9486146

Further genes annotated to more specific terms (6):
Nos1, Adcy6, Slc12a1, Slc9a3, Akr1b1, Cldn2

Identifier: MP:0011443
Parent terms: is a abnormal renal transport; is a abnormal renal water homeostasis
Child terms with annotated genes: abnormal renal water reabsorption (6)
